FSH
Mus musculus, NetPath, Enrichment Map gene sets

Note: members projected from human orthologs

Genes (8):
- Akt2 (Akt serine/threonine kinase 2)
- Appl1 (adaptor protein, phosphotyrosine interaction, PH domain and leucine zipper containing 1)
- Cga (glycoprotein hormones, alpha subunit)
- Fshb (follicle stimulating hormone beta)
- Fshr (follicle stimulating hormone receptor)
- Grk4 (G protein-coupled receptor kinase 4)
- Grk6 (G protein-coupled receptor kinase 6)
- Map2k2 (mitogen-activated protein kinase kinase 2)
